Gene list: MSX2
Species: Homo sapiens
Database: Harmonizome dataset Pathway Commons Protein-Protein Interactions
Description: msh homeobox 2. This gene encodes a member of the muscle segment homeobox gene family. The encoded protein is a transcriptional repressor whose normal activity may establish a balance between survival and apoptosis of neural crest-derived cells required for proper craniofacial morphogenesis. The encoded protein may also have a role in promoting cell growth under certain conditions and may be an important target for the RAS signaling pathways. Mutations in this gene are associated with parietal foramina 1 and craniosynostosis type 2. [provided by RefSeq, Jul 2008] (NCBI Entrez Gene Database, 4488)
Link: http://www.ncbi.nlm.nih.gov/gene/4488
Set type: interacting protein
Association: protein-protein associations from low-throughput or high-throughput protein-protein interaction data
Measurement: association by data aggregation

Genes (23):
- GTF2F2 (general transcription factor IIF subunit 2)
- PIAS2 (protein inhibitor of activated STAT 2)
- PRKCB (protein kinase C beta)
- POLR3D (RNA polymerase III subunit D)
- DLX2 (distal-less homeobox 2)
- XRCC5 (X-ray repair cross complementing 5)
- POU2AF1 (POU class 2 homeobox associating factor 1)
- SPEN (spen family transcriptional repressor)
- NR3C1 (nuclear receptor subfamily 3 group C member 1)
- ZDHHC2 (zDHHC palmitoyltransferase 2)
- ATXN1 (ataxin 1)
- XRCC6 (X-ray repair cross complementing 6)
- CEBPA (CCAAT enhancer binding protein alpha)
- DLX5 (distal-less homeobox 5)
- ZBTB17 (zinc finger and BTB domain containing 17)
- PPARG (peroxisome proliferator activated receptor gamma)
- MSX1 (msh homeobox 1)
- GTF2F1 (general transcription factor IIF subunit 1)
- UBC (ubiquitin C)
- TLE2 (TLE family member 2, transcriptional corepressor)
- MAGED1 (MAGE family member D1)
- TLE1 (TLE family member 1, transcriptional corepressor)
- RUNX2 (RUNX family transcription factor 2)
